GOLGA8A
Homo sapiens, Harmonizome dataset Pathway Commons Protein-Protein Interactions

golgin A8 family, member A. The Golgi apparatus, which participates in glycosylation and transport of proteins and lipids in the secretory pathway, consists of a series of stacked, flattened membrane sacs referred to as cisternae. Interactions between the Golgi and microtubules are thought to be important for the reorganization of the Golgi after it fragments during mitosis. The golgins constitute a family of proteins which are localized to the Golgi. This gene encodes a golgin which structurally resembles its family member GOLGA2, suggesting that they may share a similar function. There are many similar copies of this gene on chromosome 15. Alternative splicing results in multiple transcript variants. [provided by RefSeq, Mar 2009] (NCBI Entrez Gene Database, 23015)

Link: http://www.ncbi.nlm.nih.gov/gene/23015
Set type: interacting protein
Association: protein-protein associations from low-throughput or high-throughput protein-protein interaction data
Measurement: association by data aggregation

Genes (1):
- ITSN2 (intersectin 2)
